(R)-2-hydroxyglutarate dehydrogenase activity
Canis lupus familiaris, Gene Ontology annotations

Catalysis of the reaction: (R)-2-hydroxyglutarate + acceptor = 2-oxoglutarate + reduced acceptor.

Identifier: GO:0051990
Synonyms: D-2-hydroxyglutarate dehydrogenase activity
Parent terms: is a oxidoreductase activity, acting on CH-OH group of donors
Aspect: molecular function
Evidence codes: IEA electronic annotation

Genes annotated directly (1):
- D2HGDH (D-2-hydroxyglutarate dehydrogenase): enables, IEA
